# dorsal endopiriform nucleus

Organism: Mus musculus (genes given as human orthologs)
Source: Harmonizome dataset Allen Brain Atlas Adult Mouse Brain Tissue Gene Expression Profiles
Set type: tissue
Association: gene-tissue associations by differential expression of gene across tissues
Measurement: gene expression by in situ hybridization

High expression (863):
CATSPERB, CABP2, ATPSCKMT, STK38, C12orf71, BTLA, TXNDC15, FAM76A, SLC30A7, INSIG2, STRA8, VIPAS39, DNAL4, IRF2BP1, TMEM247, WARS2, OCRL, TEFM, TFDP1, DGKA, LOC728637, NTRK3, LRRIQ1, GNB4, LRRN4CL,
PCIF1, CCNA1, PKN1, TAS2R31, ICAM1, ATOH8, HMBS, CYLD, MICAL1, CCN2, SYNDIG1L, COL23A1, PADI3, MTA1, POLA1, ROM1, ST14, POLE2, LYPLA2, LRRC66, SMAD4, KICS2, APOB, CD19, SLC39A11,
MAPK8, MEI1, CMTM2, TSC22D2, ZNF395, SDK1, TPPP2, GALNT2, CRBN, SLC9A4, POLR3A, ZNF446, P4HA1, ELP6, HOXB3, MEAF6, UBE2Q1, RXRB, E2F3, MMADHC, CCDC80, CDPF1, SLC35A4, CALN1, MALSU1,
BCDIN3D, DUS4L, SLC17A4, JCAD, BRD7, NUDT14, SLC30A4, SCEL, CRACR2A, ZNF830, MED10, PPP6C, IFT56, A1CF, AMZ1, GSTK1, TMEM231, PRPF39, RPS6KA5, PRRC1, PAX4, ST3GAL1, FUT2, CPPED1, WDR45B,
MINDY2, ANKEF1, PRSS12, CCDC54, C4orf50, BRPF3, EPB41L1, GMEB1, STOM, TRPM8, FBXO45, CYP8B1, CENPT, HSBP1, HIPK4, ACY1, CASP3, SLC25A43, ACTRT3, ZNF777, CAV2, ACP3, TPX2, TMEM40, XRN2,
PTPRG, KCNMB4, OR51F2, SUGCT, DHX32, LSM14B, IGSF21, DAB2IP, MRPS33, FANCG, CNR2, FSTL3, CCKBR, INS, EBNA1BP2, CCHCR1, BMP4, RNASE6, TFEC, UQCRC2, LARS1, FUT1, XKR7, FHL5, ASH1L,
TPD52, FOXN4, OTC, GCNT2, HGF, ACSS3, ANKRA2, TMUB2, PHACTR1, LRFN2, SLC39A1, BLM, GIMAP8, RIOX2, SAMD15, L3MBTL3, ECD, ZNF474, CIT, NPM2, DDX10, LAG3, SPG11, DDX54, CHEK2,
RSPO4, PSMD6, CCR10, RYR3, EME1, ADRA2C, DNAH14, RDH16, PRKCI, TXNL4B, MBTD1, CREB3, ZBTB10, GRINA, DCT, ANKFN1, PRSS22, GPR143, USP30, MIS12, ZC3H18, SLC41A2, ZAR1, MCM2, SLC35A5,
MUC20, ADORA2B, NECTIN4, EPHA3, ARHGEF18, PTPN11, SREBF2, RPH3AL, ERICH6, CLDN17, ZNF469, HOXC11, TNNT3, SPOUT1, MYCT1, WRNIP1, LPAR3, PHF10, NPPC, PODNL1, PPP2R2A, OXCT1, PDRG1, RCVRN, FOXA2,
MBNL2, WRAP53, MOXD1, RNF138, DENND4A, FXN, ALG14, ABLIM2, PAH, SMPD3, MACO1, ZNF280B, BACC1, FNTB, CASP6, CDK5RAP3, ACVR1C, OAZ3, ARMC2, MPHOSPH6, KCTD14, G6PC2, RAD18, GPR82, LUZP2,
LMO7, CELF5, NDEL1, BBIP1, ANKRD26, BKGD, CWC22, OR6F1, CASP7, IVNS1ABP, TUSC2, CBY3, TSPEAR, SLC25A29, RAB43, PARD3, OR11A1, B3GNT2, TCTN3, NECAB1, MATN3, PPP1R15B, NMT2, ELMOD1, EYA1,
PHYHIPL, TMOD4, SOFU1, APEX2, BMP3, QTRT1, UEVLD, DNAAF6, GALK2, FAM91A1, ACER1, CEP55, ZYG11A, FAT1, ROS1, ABCA6, PNRC1, LYPD8, MYOG, URI1, FBF1, MTMR7, GUCY1B1, WT1, MORC2,
PIBF1, FPGT, MACROD2, SEMA4B, VAX2, RASD2, PGAP3, GAS2L3, RPUSD1, TAS2R41, SCN11A, ANKRD2, TBC1D13, SLC25A14, USP46, PIWIL1, PKHD1, ALKBH1, RUNX3, F2RL1, SNAI2, GJB4, COX6B2, SAMD12, GNB5,
RFX2, EFHD2, GRIK5, PSMB5, SZRD1, URB1, LPL, FBXO6, SLC12A9, LDAF1, TAPBP, RASGEF1A, KREMEN1, SH3BP1, ACTN1, TYW2, SLC25A51, CENPH, FSD2, MYO3A, FBXL21P, ZNF697, MAF1, DHTKD1, DOLPP1,
YPEL3, MXD4, TRAPPC1, MBD3, SMG7, RASGRP2, WASF2, ADGRF3, PKM, TSPAN7, FKBP8, GARIN5A, JDP2, RGS9, CLIC5, AMBRA1, USP13, EXTL1, OR11H6, LRFN4, SLC68A1, YTHDC1, MMP16, PSPH, TMEM121B,
STXBP5, SUCLG2, LACTB, STRN, DRD1, GARRE1, THSD7B, LOC101928220, SNX7, ODAD3, PHF14, C1QTNF9B, E2F7, KCNIP2, LPCAT3, IHO1, GPR158, TAF11, R3HDM4, EGLN3, ARL6IP5, GHDC, TAS2R39, TAS2R14, TMEM138,
SLC25A44, GIPR, ATG13, SAE1, PPP1CA, TESC, B3GALNT1, HSPBAP1, BMAL2, DNAJC10, DPH7, TRIQK, ZBTB14, EQTN, APBB1IP, GHRL, MED31, MICU1, RCCD1, ARHGEF9, EFL1, C19orf67, C11orf97, PRSS38, RTN1,
EHHADH, DMRT1, LOC102723545, CCNT1, LYSMD4, CNPY3, ITGA2B, TCEAL5, IFI16, CEP95, SMARCD3, MRPS16, GLOD4, ZC3H12A, TREM2, XPO4, COX11, SH3RF2, F7, NFYB, CHST4, DCAF12, ERCC4, SAMD4B, KRI1,
OR2T8, ERP27, SRSF7, UTS2R, PIK3AP1, TRPM5, CNIH4, SFRP4, TMEM11, ZNF236, PTH2R, RHOJ, SLITRK5, CAMK1, KIDINS220, PDZD11, ARHGAP1, ADORA2A, OR2T6, POLA2, IL12A, LGALS4, METTL4, MAMSTR, CYFIP2,
ELK3, TAC1, RAC1, ARHGDIA, DNTTIP2, AKIRIN1, VOPP1, EPHA5, APH1A, RIMBP2, RADX, CSNK2A2, GRPR, MSTN, RYK, SYT12, TMTC1, GPR155, MTARC2, GPRIN3, CS, UGT1A3, UTP14A, CACNA1B, PCDH10,
PDE11A, PDGFC, ZNF282, ZNF688, SERPINA9, BIRC7, PARP3, NGEF, FAM124A, HOXD4, PARD3B, RTP2, BMP1, TMEM52, DGKK, TRIM60, GMPR2, ASTN1, ARV1, TBCD, ATP10A, GGA1, EGFL8, COMMD4, B4GALNT3,
ARFRP1, TMPRSS7, TCTN2, POU2AF2, CCDC174, HOXD13, METTL13, HSH2D, CFP, CHRND, MDM4, RNF167, MINDY4, MZB1, SELPLG, BRINP2, ZNF281, TMEM50A, C5orf52, TSKU, NEU3, TTC28, ZFP92, TP53INP1, RMND5B,
MGST2, STK26, ENTPD5, SUMO3, RARS2, CREB3L4, CDK5R1, PPP1R3C, TNN, FKBP5, MAST3, RABIF, COL20A1, SRPK3, SPIB, MINDY1, HMGCR, BMX, NRAP, GATB, TMEM267, GABRB3, CCL1, SLC1A1, LMNB2,
SORBS2, ANKRD16, BNIP1, POU5F2, L2HGDH, CD47, ODAPH, CACNB1, PITX3, GPA33, MSC, EVX1, ACVR2A, PDE7B, HDAC1, GNAL, AP3S1, RFC5, UBL3, FLNC, TRIM71, TESMIN, H3C15, SYNC, LIMA1,
AMMECR1L, CHRM4, ACKR2, TM9SF1, ILF2, DSG1, CCDC169, ADAMTSL1, CHRNA10, B3GALT2, PRKCQ, GAPVD1, PPP1R17, IFT38, TSPYL5, ERCC1, RALB, GPBAR1, PRRX1, ANKRD22, SCYL3, FEM1A, GAPDHS, ACTL6B, EED,
NTNG2, UGT2B10, EXOSC2, TSPAN32, PCF11, UIMC1, HGFAC, PRX, PDE1A, HDAC2, TPK1, RSPH4A, INHBE, GLIS1, ATP5MF-PTCD1, APH1B, PCLAF, LARS2, CASC3, ARPC3, IFT22, COL19A1, SLC35F4, FGD2, XPC,
LCN12, HEPH, ASIC2, PPIC, KPTN, GPR21, USP1, AVEN, LENG9, JPH4, GPR6, IL13, SH3GL2, ASTL, ZMYND15, GAB2, SLC75A1, LACC1, DDHD2, ABCC1, HNRNPUL2, NPBWR1, EIF4EBP2, YPEL2, NANOS2,
DNASE2B, LRRK2, SLX4, OSBP, CCNG2, RGS7BP, RBM7, RPL21, PICK1, CABP5, KCNK2, CUZD1, CDK7, LNX2, ATG12, POLR2E, ZKSCAN8, ZC3H12B, CREBRF, MACC1, GCNT1, CTCF, DNM1, FNDC10, MYH3,
SHB, EVC2, NUSAP1, FOXD2, TOGARAM2, SH2D5, GBP3, FMO1, RYBP, POLR2K, MAPK7, CABLES1, TSSK3, CHMP1B, SDK2, MBD2, PBX2, TRPC4AP, OPN1LW, ZP1, JMJD4, CCDC148, ARFGAP3, KRT23, TRIO,
FTH1, MYO9B, RARG, SLC9A2, PLK4, BCR, CAP1, GPR160, LIMCH1, SMO, DUT, NAT9, MOSPD2, TBX20, PPP1R1B, PRPF3, PRKAR2B, BMP2K, RAPGEF4, P2RX1, SSR3, ESM1, SF3B5, ACO1, PPP1R9B,
DSN1, WNT11, TOP3B, EFNA2, ORMDL2, VN1R4, PRKCE, CPXCR1, PTPRU, KLC3, OR5A1, CCDC43, ZBTB46, RIC8B, POC1A, SEMA6B, NEGR1, XPO7, AQR, ABCB11, DLGAP3, LPP, UBIAD1, MAFF, NEXN,
POLR3H, TGM5, SLC22A1, ZC3H14, GNAO1, ASCL2, CDHR3, ASXL3, CNOT6, SPEG, AKAP1, DRD2, MIOS, CRY2, DISC1, TENT5A, HEY1, MAN2A2, MFAP1, RUNX1, ATP1B1, CNNM3, WSB2, PCSK5, NME6,
POLR1D, SERTAD2, LZTS3, LINS1, NR1I3, POMK, ZNF292, PMEPA1, CRK, KAZN, CORT, CNPY4, ATP6V0D1, ITGA5, NSMCE4A, SRPK1, PDE10A, NAT14, ESRP1, DRAM1, PPP4R2, ISLR2, GID8, GALNT5, CD40,
SHPK, SCUBE3, NYX, MYL4, PCNA, AGXT, CRTAM, RBFA, SMIM24, UTP4, PTPRN, NPEPPS, AGER, TRPC5, FGL1, RGS20, LRRC32, SMPX, CRTC2, EXOSC6, NETO1, IPO11, CSRNP2, TMEM117, FAM120C,
KLHL41, GTF3C4, KCNJ2, ZNF319, MAN2B1, SWSAP1, NIBAN1, PTK2, TSLP, OTUD7B, TEX30, LINGO3, TACR1

Low expression (717):
TSN, HAT1, GOLPH3L, NHLRC3, SALL4, KYAT1, OR51E1, GTPBP10, LGALS3BP, FBXO28, ALDH18A1, RARA, RNASE2, SH2D4A, ZNF182, PALM2AKAP2, OR1M1, C6orf120, HCN4, PSENEN, OXA1L, PRPSAP2, TOR4A, AMBN, RAB3IL1,
LZTFL1, CAPRIN2, TLR7, TMEM114, PDLIM4, IGF2BP1, GIMAP1-GIMAP5, FIBP, CKAP2L, ADGRE5, SPSB2, CYP4F8, RIT2, KNDC1, AGTRAP, SLC23A3, P3H2, SLC39A13, SLC35E1, TMEM185B, AMPD3, GPC6, MIER1, MCPH1, SCP2,
MAPK12, NUP58, LSAMP, KNTC1, TTF2, MRPS11, PTAR1, SMARCD2, TRIM68, NOP9, GPR183, PIP4P2, INKA1, SIAH1, RPS17, UCK1, ZNF608, COXFA4L2, NECTIN1, ARHGAP12, KCNE4, ZNF24, SRP19, TMEM80, GJB6,
HYLS1, NTN4, TTC4, POP7, FKBP9, HADH, AHCY, LPO, PCBD1, FSIP2, LAMTOR3, SCRN2, ZDHHC19, TCF7L1, MET, IDE, CDKN3, AHCYL2, ICMT, MAGEB1, ARHGEF1, TFRC, RACK1, SYAP1, AICDA,
SPAST, FAM170B, SLC6A2, ZNF567, SLC12A3, NT5C3A, COASY, HUS1, YPEL4, TRIM25, RPS7, ITGA3, KCNQ1, MEX3C, SETD7, WDR31, NKIRAS2, SLC9A8, H2BC18, PSMG3, GRK2, EFEMP2, TMEM89, CMPK2, MTHFD1L,
UBASH3A, CYP51A1, PSME3, DNMT3B, AP2A1, FCHSD1, RNF212, STEAP1, PEX3, SERP1, FAIM2, SYCE2, TPCN2, RAB13, NECAP1, TMF1, TMCO1, IL40, AVIL, SLC5A9, CBX3, CMTM8, VARS1, SMC6, C3orf52,
NEK8, UBE2D1, RFT1, GFRAL, CMA1, PGF, IMPDH1, CYTH4, MARCHF8, PLA2G2D, YOD1, SKIDA1, PDGFD, FAN1, SFR1, FAAP100, HSPG2, SLC38A2, DLST, ELP2, SGO2, PYGB, IRS2, TMEM60, COL13A1,
AUH, SMU1, RSPH3, TMX3, DYNLT1, TRIM31, MS4A7, PPP4C, CTIF, KCNK15, CITED1, DENND4B, GJB5, CRYBA2, PLCXD2, CEL, SLC13A3, CEP41, EMC10, C20orf141, PRKAG3, DDX47, COPS7A, AP5B1, CFH,
ERAS, FCHSD2, MC3R, STAT3, ATG2B, WBP4, ZSWIM5, RHOF, FABP12, EIF2AK4, MSANTD3, ANKRD33, DVL3, TADA2A, FAM221B, SCARB1, SNRPD3, HDHD2, UFSP2, GJA5, SYTL3, LBX1, RTL8C, FBXW10, TTC38,
KCNG4, POLE3, TST, LRP2, EIF4A3, BRIX1, AIMP1, NDUFAB1, ALDH9A1, TCP11L2, ATP6AP2, AVP, MCCC1, RUBCNL, BICC1, UTF1, KIAA0040, YJU2B, SLC12A8, ALOX12, PRKAR1A, CDT1, RSAD1, MIA2, MAPK6,
FITM1, LRRC8A, CPEB2, EPPIN, HDGF, PSMG2, PTGDR2, G3BP1, S100A3, WDFY3, MOB3B, CAPN2, NME8, RNF216, ZNF687, CHRM5, MAP7D3, SULT6B1, SCGN, CAPN9, SH3BP5, MOGAT1, MACROD1, ERMP1, TADA2B,
PLD5, RAD9A, PIGG, CMKLR2, MRPS15, DIPK1A, SPATA3, GOLIM4, GADD45GIP1, MORN5, DLX5, RIN2, ANXA1, PLAAT3, ZNF251, OR10Q1, ZBTB49, GNRHR, RLIG1, NFATC1, RNF170, FCRLA, KLK14, LONP2, CWF19L2,
IL1R2, GSX2, SDF2, CYP2R1, SPIRE1, PLIN4, FDPS, SLC28A2, ALDH1L1, KIAA1328, CAVIN1, SLC25A53, RENBP, COPE, ITIH3, BRF2, ADAT2, PCDHB16, CCDC92, CRYGN, MRPL48, CYP3A7, ELAVL3, SIM1, SCAMP1,
SLC25A10, MYRF, CRLF2, RECQL5, SLC34A1, HERPUD1, DCDC1, NDUFC1, PALB2, SEC11C, ATP7A, ANKAR, ZMYM4, KAT5, SLC39A2, SNX32, FGF18, ABCC2, MUM1, ZNF426, NKRF, SLC25A18, BCL6, TADA1, DYRK1A,
MAP3K21, MED8, RAB4A, ANXA5, CEP162, HADHB, BCS1L, MTHFS, GULP1, CLIC3, CSHL1, ACYP1, MARK4, HOXA10, MTSS1, RAB20, PLA1A, ELMOD3, ODAD4, ELOVL4, SIX6, SMG9, CEACAM19, LGALS3, KRT81,
PIGX, NAA80, SPMIP10, BTBD1, PSMB1, SERPINF1, DOCK8, ENPP2, SERPINB7, SLC29A4, FASTKD3, CPSF1, SLC11A2, LRIG1, STX16, TBC1D21, FGD4, NFYC, ZNF358, PRRX2, AP3B2, APOL6, ZMYM1, SAFB2, SREBF1,
TEX11, SNRPA1, PIM3, ZHX2, HOXB4, ARHGAP35, FAM89B, SNX14, SPECC1, SMC1A, DPM2, RASIP1, FAM227A, INCA1, GOLGB1, ORAI3, PSMD1, ZNF444, SCRT2, PAQR5, PPA1, TIRAP, PSMF1, CHTF18, WNT6,
AKAP12, USP40, IMPG2, RERE, TOMM34, OR1L8, C1GALT1, KIRREL2, ARL14, FLT1, NDUFA3, SYNE2, KCNE3, CASP8, FKBP7, VPS41, H1-6, MSI1, CCDC184, IER3IP1, ACAD9, MLF1, NTNG1, DOCK7, PGLYRP1,
ZFHX4, STK24, STRN3, QRSL1, CYTH3, ZNF276, DDX11, NRBP1, PGGHG, PKIG, WNT8B, SH2D7, LMTK1, DNAI1, SOX15, KASH5, MEFV, TRIM32, OR52L1, THRSP, TLCD3B, MTFR1L, F2R, PMP22, TAF15,
SORBS3, RPL28, MITD1, PFKM, LCN9, ZDHHC22, ATP5PF, WDFY1, SNUPN, TMEM234, WDR5B, FAM178B, CDR2L, CTDSP1, OR10C1, SERINC5, TRIOBP, SLC5A8, PKN3, DNAAF9, VAMP1, RGMB, ERP44, UGT2A3, AKAP10,
FGF17, ELOVL6, UROD, TSPAN8, COL2A1, SLC1A7, BPIFA3, EARS2, SPTSSB, PLEKHG6, FASTKD1, SLC25A3, MAPT, PARP12, EPHB3, TAF9B, SDSL, ONECUT1, ARMCX3, UBXN7, RAB38, HOXD9, SLC22A25, MRPL24, REPS1,
RRH, NEFH, C12orf43, APOO, SCAMP4, GZMK, STIP1, LAPTM4A, CHMP4C, COL5A3, INTS4, SCNM1, GPRC5B, EFNA5, TSC22D3, MTFP1, RASSF8, AFF4, NOL7, TNFRSF11B, NDUFA8, RBBP5, CACYBP, KCTD8, MTIF3,
TCAF2, SLC9B1, HAUS3, ATP13A2, ZNF513, KLRG2, TUBG2, AIFM1, CLASP2, BSND, RASA1, DENND5B, MAP2K7, MRPS34, AIG1, ZG16, NOP53, FBXL2, NDUFV1, USP34, ITGB1BP2, DENR, ZSCAN22, OSBPL7, PDCD6IP,
ZBTB12, PLP2, ZIC3, MTM1, FGFBP3, CHP1, PDCD2L, NUDT4, SLC7A6, NUBP2, CTSV, DCTN1, TBK1, TMEM250, UCK2, CLCN7, SPTSSA, HVCN1, TAP1, WNT1, RMP64, TSSK1B, RIOK1, FAM163A, MAP3K8,
GABRA6, SUPT4H1, NEK9, CFAP100, LINGO4, PRSS27, RNF4, HEPACAM, CCR1, MAP2K4, ADGRF5, PLIN5, ZC2HC1C, TMEM69, RABGAP1, COL4A6, NCAPH2, MIF4GD, SLC22A8, TOB2, LY6G6C, ARMCX6, DDO, TCHHL1, TSACC,
SIAH2, MRPL32, LIN7C, SF3B4, MTHFD2, DNM1L, SRPRA, CCDC28B, SCFD1, ATP2C1, RAB9B, MGMT, MEX3D, TEX44, SS18L2, HAUS7, EPB41L3, PLEKHM2, WBP1, CST8, INTS9, AIF1, TMEM145, BRDT, PNOC,
PARP4, GML, MAP3K6, CCDC185, CCDC171, OR51S1, PRKRA, C9orf152, MRO, MEI4, KIF5A, ADAMTSL5, RNF8, ETV6, AXDND1, TRIP4, WNT2B, KIAA1217, OCA2, NIPBL, PHACTR4, LOC101928991, TNRC6A, FZD1, CHRAC1,
SAT1, COPG2, DNAJA3, OAS3, TUBAL3, PAPSS1, MIER3, DAD1, TRIM29, CCDC13, ASPN, METAP1, KLK6, TFB1M, KCNK7, GJB1, NBAS, GRAP2, ING5, RGS9BP, GRHPR, LRRK1, TESPA1, CCND3, FAM174A,
PFDN4, LRRC20, BTBD3, TIE1, ORAI1, MISO1, CISD2, C2, C12orf57, ANAPC11, TLN1, GLRA4, SHARPIN, C8orf58, FAM149A, ASB6, TMC4
